Organism: Homo sapiens
Source: ChIP-Atlas target genes
Method: ChIP-seq peaks within 5 kb of the transcription start site, averaged over public experiments; at most 1,000 genes are listed

Genes ranked by mean peak score (1000):
RAD51AP1, FERRY3, SETD1A, PSMC3, SP1, CMSS1, SFSWAP, TIMM22, HARBI1, ATG13, FBXO8, CEP44, BRPF1, ARL1, MTRNR2L8, PDE12, SNRNP35, HYAL2, NHLRC2, DCLRE1A, FAM53C, CDC25C, PPP1R37, DNM2, RAD51AP2,
ARMC8, NUCKS1, RGPD2, RGPD1, RAB5B, MTRNR2L2, MSH3, DHFR, PPP1R13L, POLR1G, EVI5L, TFPT, PRPF31, EXOSC8, ALG5, BZW2, ANKMY2, GARS1, TIMM9, KIAA0586, SMARCE1, SIRT6, ANKRD24, TOP2A, TICRR,
CDIPT, CENPE, PRICKLE3, ERCC1, ATP5F1B, RFX1, PWWP2A, QRICH1, SIRT4, SP2, EXD1, CHP1, KCTD9, CDCA2, CENPN, TOM1L2, DRC3, UBE2C, ARRDC4, COA1, CLPTM1, PRKCI, ATF7-NPFF, ATF7, COPS7A,
ABHD2, CENPF, MAMDC2, FUS, HMGB2, SPAG7, NUFIP2, SNX15, PIK3R3, LMO7, FZD3, FBXO16, EIF2AK3, ITFG2, EIF3E, FLCN, PDXDC1, ZNF687, ZBTB40, GHDC, ADAMTSL5, ZNF106, SNAP23, RPN2, MROH8,
OSBP, VMAC, NDUFA11, TBC1D10B, MYL11, COL23A1, ZBTB3, G3BP1, KLF1, GCDH, MTRNR2L10, ETFBKMT, BORCS7, RAB11B, KHSRP, MYO9B, HAUS8, GIT2, ANKRD13A, ANKHD1-EIF4EBP3, ANKHD1, KMT5C, CEP120, BUB1B, TMEM60,
PHTF2, LRCH4, FBXO24, OGA, ZNF784, CIC, SLC25A25, NAIF1, POC1B-GALNT4, GALNT4, SPAAR, MPV17L2, LRPPRC, CENPA, DNAH2, NFATC4, ARHGAP19, EMILIN2, TMEM248, ITPRIP, COG3, TSKS, INO80, AP2A1, UTP18,
PER1, MBTD1, MAML3, ATP5MC3, CDK12, STIP1, WASF2, HNRNPC, POC1A, LSR, SLC39A10, SKA2, PRR11, MYL12A, ZDHHC5, UROS, BCCIP, RAP2A, JUP, METTL1, EEF1AKMT3, CYP27B1, H2AZ2, H2AX, ANP32E,
SLC39A6, PRMT1, PPOX, GSG1, HDGFL2, DCAF7, NUF2, HJURP, LARS2, AK2, NLK, MNT, OASL, INAFM2, MRPS14, TPX2, MTRNR2L9, PNO1, ZBTB4, SLC35G6, POLR2A, PITX3, NDUFB1, GBF1, CPSF2,
EED, STK35, RMND1, DCPH1, HMBS, KLHDC10, DOHH, IFT27, DDX41, ILF3, PMVK, AHCYL2, RHBDD3, HNRNPL, EWSR1, CALCOCO1, PIF1, EIF3B, MRPL45, CCDC200, ZBTB22, TAPBP, HNRNPA2B1, DAXX, CBX3,
USF3, AIFM1, ADGRL1, FLAD1, DLGAP5, TRAPPC9, PUS10, PEX13, SMC3, KIF20A, BRD8, TAF15, RPL27, TRIP10, PRKAB2, PPP2R5B, GPR108, CHD1L, PLEKHA8, DNAAF3, DBF4B, KANSL3, FER1L5, ASH1L, HBP1,
ZNF143, ATG101, INCENP, NINJ2, TRAPPC6A, NR6A1, BLOC1S3, RPS26, ATP8A1, UBE2B, GATAD2A, CDKL3, ATXN7L2, POLR2M, NDUFB3, HYCC2, SLC25A42, LSM5, AVL9, ATR, CKAP5, WBP1L, TUBD1, RPS6KB1, MRTFA,
CYP51A1, ALDH4A1, SYT11, GON4L, RIOK2, KAT6B, ATG9B, ABCB8, RNF5, RNF121, LOC100133315, AGPAT1, VCPIP1, C8orf44-SGK3, NEMP1, NDC80, METTL4, KDSR, CCDC61, POLG, KLF9, ZFAND6, CDCA7, SMIM31, HMGCS1,
C1QTNF8, TESK2, RNF139, GGNBP2, GALM, TUBB, MDC1, CYTH2, SWSAP1, SLC10A7, KDM6B, BMF, TUBB4B, FAN1, CASZ1, EIF4G2, RPL22, FBXO33, PPM1L, OGFOD2, ARL6IP4, STT3A, YY1AP1, TXNL4A, RBFA,
DAP3, TEDC1, CRIP1, CD320, UFD1, OXR1, ITGB3BP, GPN3, FAM216A, EFCAB7, CDC45, ZNF628, TOM1, MLF2, UBE2S, PNKP, PAIP2B, JOSD1, GTPBP1, STAT2, GOSR2, ATP5MC1, APOF, PTMA, TRIP4,
REEP6, PCSK4, TMEM62, PRR19, PAFAH1B3, MRPL54, LAPTM4A, APBA3, PODNL1, PHF8, LOC101927572, INTS10, DCAF15, CUL2, ANGEL1, ALKBH6, PAN2, IL23A, CDK18, TARDBP, SREK1IP1, ENSA, E2F2, CWC27, ZCWPW1,
UFC1, PCNX3, MEPCE, MAP3K11, FRYL, TCERG1, KIF3B, FRAT1, COMMD6, TMEM79, SYVN1, SMG5, CBY3, TPCN1, STAT6, POLR2J3, GGA1, MVK, HSP90B1, COPS4, UPF2, TDRKH, TAF6, STIL, NECTIN3,
MTOR, CNPY4, RBM27, NAGK, ESPL1, CCT2, OS9, NRL, DCAF11, RACGAP1, PPP6R1, INPPL1, ATG4C, SMDT1, POLE3, HIBCH, GAPDH, CDKN3, C9orf43, RFXANK, PSPN, NEIL1, BORCS8, ALKBH7, NFATC2IP,
RBM15, FNTB, VCP, PTCD3, POLR1A, MRPL48, LACTB, IQCH, ATG2A, AAGAB, RFX5, PRPF3, NOP16, HIGD2A, CCNB1, RGMB, NBPF1, DBP, CTDSPL2, OIP5, OCEL1, NUSAP1, TPP1, SS18L2, SEC22C,
MTFR2, INKA2, HSPA9, DDX20, CACTIN, SPAM1, TCF19, SIDT2, PKP3, MTBP, MRPL13, CCHCR1, VPS41, DRC10, DMXL2, CNOT3, CDC23, ZNF770, SELENOW, PTEN, KLLN, MRPS23, WASF1, FBRS, DIO1,
CDC40, MMACHC, CCDC163, BCL6, WWOX, SPATA24, RNF26, PIKFYVE, ZNF672, SUCLG1, SHC1, NMT1, GFM1, DCAKD, CKS1B, STK11IP, KPTN, HPS5, GTF2H1, GSK3A, FUT1, FGF21, CCNI, AURKB, ERICH4,
DMAC2, CIT, TOMM40, TARBP2, PPP1R3F, NASP, MAP3K12, FOXP3, DCP1B, TMED2, RWDD1, PCBP3, HNRNPUL1, C6orf62, USP36, RTRAF, PABPN1, DHDDS, PES1, KHDRBS1, FCSK, AP3S1, INO80C, AGFG2, LRP10,
ISG20, DCTN4, USP8, ULK4, JARID2, IGF2BP3, DIABLO, ASH2L, TJP3, TES, SARNP, ORMDL2, MRPL42, LRRC23, ICE2, ALG14, UBALD2, SLC16A3, ZFAND3, PSD, GNB2, FBXL15, BUB3, PRPF40A, INTS4,
ARL6IP6, ARID1A, TACC1, SMARCAL1, MST1, MED11, HDAC2, SPSB3, SNUPN, MZT1, BORA, ANAPC15, WDR43, WDCP, SLC35A4, HEXIM1, APBB3, UBE2F, RPLP0, MZF1, GTPBP10, DAZAP2, ZSWIM4, TECR, SLC35E2B,
IARS2, DNAJB1, C19orf48P, BPNT1, PRPF4, MTRNR2L6, KLHL26, HMGCR, FAM47E-STBD1, FAM47E, CDC26, ANGEL2, TP53BP1, COXFA4, ATAD2, ZNF576, IRGQ, TRAPPC6B, TNRC6B, RBX1, PNN, OTUB2, NGDN, ATP5MC2, RAB11A,
PURB, NUBP1, CTDSP1, TCAF1, AMHR2, TERF1, SLC25A53, SEL1L, YEATS4, VPS29, TSFM, TMEM160, SERINC2, RAD9B, ITSN1, FBXL19, CSTF1, CRYZL1, C19orf25, AURKA, UBB, TTC23, MIS12, LRRC28, KPNA2,
DERL2, COX7A2L, CLIP2, CETN3, RITA1, GTF2H4, GPR84, EPB41L5, DDX54, COPZ1, ANAPC7, TNRC18, PLEKHH2, INTS2, DMTF1, MTRFR, SRP54, SPRING1, RNFT2, PLK1, IFT52, ZNF561, PPP5D1P, NAV1, KGD4,
CALM3, BLCAP, AASDH, UBP1, SRFBP1, SCAMP1, CYRIB, APOC1, YWHAQ, STX5, SP4, RNGTT, CREBL2, CASC3, PGS1, KANSL2, DDX17, ACTL6A, WRAP53, UBE2T, TP53, SLC35B1, RNASE4, NOL8, LSG1,
ING4, GRK6, FBXO22, CYTH1, CENPP, ANG, SLX1B, SLX1A, RBPJ, PDCL, DNAJB5, BOLA2B, BOLA2, XPO1, TMEM259, MTRNR2L1, MIGA2, GLRX5, FKBP3, FBXO46, FANCM, SRI, SCP2, RTTN, HNRNPA1,
CBX5, CAMTA1, VPS35, SYNGR4, MRPS16, DPAGT1, DNMT1, C2CD2L, ANAPC5, TTI2, SPRTN, RNF103-CHMP3, RMND5A, PROSER3, LTB4R2, LTB4R, LENG1, KRI1, KPNA6, HSPB6, GTF2B, EXOC8, CIDEB, CDKN2D, AP3B1,
ZSWIM3, TSPAN31, PIGM, MLEC, LMBR1L, DUS2, DDX28, AGAP2, ACOT8, SPATA17, PRC1, ORC4, NT5C3A, MED7, MBD5, MAP3K7, GPATCH2, FEM1A, CCNA2, BPGM, TMEM209, TAGLN2, SSMEM1, SRSF7, SPRED1,
POLR3B, TTF2, STK31, SREBF2, SNRPF, BSDC1, ADPRHL1, TULP3, RNF44, RBM42, PSMD3, PHF23, PARK7, JPT1, GLCE, GABARAP, CYCS, CDHR2, ZWINT, SUCO, SRCAP, SLC35E2A, PRDM10, MIS18BP1, MED25,
LOC730183, KMT2D, FUZ, DDX23, CEP152, USP15, TRIM59, TK2, SFPQ, PPM1B, GTSE1, CKLF-CMTM1, CKLF, CD55, ZNF444, WDR97, TXNL4B, TNPO3, TMEM242, RPS19, MAF1, LRRC45, LIPE, LIN54, LARP1,
DHX38, CNDP2, CKS2, CENPX, CCDC59, BTN3A1, SEPTIN2, RECQL, RAD52, PSMD1, PPIL3, PLCD1, NIF3L1, MPI, MCRS1, HDLBP, GUK1, GOLT1B, GDPD4, FARSB, B2M, ARF6, ZNF77, PCGF2, MVP,
GRPEL2, CSDE1, ARL17B, ARL17A, TMED4, THG1L, TCF3, SSR3, SMIM15, PA2G4, LANCL2, KBTBD6, KATNB1, EEIG1, CYB5A, ARIH1, ABCF2, SLX4IP, PPP2R3B, MKKS, HACL1, DDX42, CCDC47, BTD, YARS2,
TRA2A, TEF, SLC52A3, MCM3, DOLPP1, TSNAXIP1, RANBP10, LTN1, LOC100289561, C19orf53, BPHL, ATG9A, ANKZF1, SACM1L, RAD51, PSIP1, NDUFA2, LAMTOR4, KNL1, IK, DPP8, CEP41, CDK19, CCDC28A, CCDC146,
AMD1, ADK, SYS1, SDR39U1, RNF187, PSMB8, KIF23, EIF4B, EIF3CL, EIF3C, CCNB2, UACA, SUGCT, MPLKIP, C1orf174, ARL6IP1, ZSCAN22, TBC1D30, PMF1-BGLAP, PMF1, PHPT1, MS4A8, MAMDC4, GNS, GLI1,
ATF7IP, WDR6, VPS72, UBR2, TBC1D31, TAMM41, SYT7, STYX, MTMR12, LARP4, IPO11, HACD2, FAM186A, CNNM2, CEP350, BRD3OS, SAMTOR, WDR74, TTC9C, SSBP1, SLC33A1, NUP85, MXI1, MFAP3, MCOLN1,
HNRNPUL2, FAM114A2, CDK16, CCNG2, ZNF609, ZNF408, XAB2, UBE3B, SPOP, PHB2, PCP2, COX7C, CCNT1, ATL2, ARHGAP1, TMED1, RDH5, ITGA7, ISOC2, INHBE, DENND4A, BLOC1S1, ABT1, SKIC3, STRAP,
SNX1, SNRPG, RBM48, PEX1, CIAO2A, CCDC77, ARSK, ZFP62, USP35, RNF34, PIGO, NUP107, MIS18A, KCTD21, ISG15, GORAB, FIS1, ELL, CDC5L, C19orf33, AGRN, UTP15, USF1, PYROXD2, CDON,
AQR, ANKRA2, ALG8, SNRPD3, SLC24A1, MRPS33, INTS14, GUCD1, GNA12, FAM168A, FAM156A, CACYBP, NEURL4, MXD1, MAMSTR, EHF, ADD3, ACTR3, VPS13B, RPH3AL, POLI, PCLAF, NR1H3, NDUFS4, MPHOSPH10

Factor: BARX1 (BARX homeobox 1)
